generation of neurons
Homo sapiens, Gene Ontology annotations

The process in which nerve cells are generated. This includes the production of neuroblasts and their differentiation into neurons.

Identifier: GO:0048699
Synonyms: neuron generation
Parent terms: is a neurogenesis
Child terms with annotated genes: neuron migration (82); neuroblast proliferation (18); neuroblast differentiation (3); forebrain generation of neurons (40); neuron differentiation (860)
Aspect: biological process
Further genes annotated only to more specific terms: 903
Evidence codes: IBA biological aspect of ancestor; IEA electronic annotation; IMP mutant phenotype; ISS sequence or structural similarity; NAS non-traceable author statement; TAS traceable author statement

Genes annotated directly (9):
- CDK6 (cyclin dependent kinase 6): involved in, ISS PMID:21319271
- CIT (citron rho-interacting serine/threonine kinase): involved in, ISS PMID:11086988
- LRP4 (LDL receptor related protein 4): involved in, IBA
- MAPT (microtubule associated protein tau): involved in, NAS PMID:8522593
- PALS1 (protein associated with LIN7 1, MAGUK p55 family member): involved in, IBA
- SIX1 (SIX homeobox 1): involved in, ISS; IEA
- SIX4 (SIX homeobox 4): involved in, ISS; IEA
- TGFB2 (transforming growth factor beta 2): involved in, TAS PMID:15944186
- THOC2 (THO complex subunit 2): involved in, IMP PMID:26166480

Genes annotated directly: involved in, IEA (4):
GSX2, FGFR1, PTF1A, FAT4
